Organism: Danio rerio
Source: Alliance of Genome Resources curated wild-type expression
Aspect: zebrafish anatomy

Genes expressed here (1):
- nr5a2 (nuclear receptor subfamily 5, group A, member 2): (Pharyngula:Prim-5, RNA in situ) PMID:16162335

Structure: slow muscle cell somite 14
A muscle cell that is small, darkly colored, with high lipid and mitochondrial content. Slow muscle cells are located superficial to the fast muscle cell in the myotome of somite 14.
Identifier: ZFA:0000841
Synonyms: slow muscle cells somite 14
Parent terms: is a slow muscle cell; part of myotome somite 14
